# GOBP_CELLULAR_RESPONSE_TO_HYPOXIA

Organism: Mus musculus
Source: MSigDB 2026.2.Mm, GO biological process

cellular response to hypoxia

Members (165):
Acaa2, Adam8, Ado, Adrb2, Ajuba, Ak4, Akt1, Angpt4, Aqp1, Aqp3, Atf2, Atf4, B3gat1, Bad, Bbc3, Bcl2, Bnip3, Bnip3l, Car3, Casr, Cbl, Cbs, Ccna2, Ccnb1, Ccnd1,
Cflar, Chchd2, Cited2, Clca1, Commd1, Cpeb1, Cpeb2, Cr1l, Cybb, Cysltr1, Daxx, Ddah1, Ddr2, Dnm1l, Dnmt3a, Drd1, Drd2, E2f1, Edn1, Egln1, Egln2, Egln3, Eif4ebp1, Endog, Eno1,
Ep300, Epas1, Epha4, Ero1a, Fabp1, Fam162a, Fmn2, Fndc1, Fos, Gata6, Gnb1, Gngt1, Grm5, Hif1a, Hif3a, Higd1a, Hilpda, Hp1bp3, Hsp90aa1, Hyou1, Inhba, Ireb2, Jun, Jund, Kcnd2,
Kcnk2, Kcnk3, Kdm6a, Lcn2, Lmna, Map2k1, Map3k7, Mdm2, Mdm4, Mgarp, Mir199a-2, Mir214, Mir668, Mlst8, Mstn, Mt3, Mtor, Myc, Ndnf, Ndp, Ndrg1, Ndufa4l2, Nfe2l2, Ngb, Nkx3-1,
Nol3, Nono, Nop53, Notch1, Npepps, Ogt, Oprd1, P4hb, Pck1, Pdk1, Pdk3, Pgk1, Pik3cb, Pin1, Pin1rt1, Pink1, Ppard, Pparg, Prkaa1, Prkce, Pten, Ptgis, Ptgs2, Ptpn1, Rgcc,
Rock2, Rora, Rptor, Rtn4, Rwdd3, S100b, Scn2a, Sdhd, Sfrp1, Sirt1, Sirt2, Sirt4, Slc1a2, Slc29a1, Slc2a4, Slc8a3, Slc9a1, Stat3, Stc1, Stc2, Stub1, Suv39h1, Suv39h2, Tbl2, Tert,
Tgfb1, Tigar, Tmbim6, Trem2, Trp53, Twist1, Ubqln1, Ucn3, Usp19, Vasn, Vegfa, Vhl, Vldlr, Zfas1, Zfp36l1

Exact source: GO:0071456
